Ascariasis
Homo sapiens, Harmonizome dataset DISEASES Text-mining Gene-Disease Association Evidence Scores 2025

A parasitic helminthiasis infectious disease that involves infection of the intestine with the nematode Ascaris lumbricoides. Larvae migrating through the lungs cause cough, wheezing and hemoptysis. Bowel or biliary obstruction causes cramping abdominal pain, nausea, and vomiting. Peritonitis, enlargement of the liver or spleen, toxicity and pneumonia are observed when larvae get into the portal circulation. (Human Disease Ontology, DOID_456)

Set type: disease
Association: gene-disease associations from automated text-mining of biomedical literature
Measurement: association by text-mining

Genes (66):
ASCL3 IL5 IL4 ASCL5 IL10 IL13 IFT57 IFNG COPS7A ABHD13 CD4 MAGEH1 IL9 ALB GPT TNF TGFB1 IL6 EPX IL33 CRP RNASE3 IL2 CHIA PPA1
GHITM IL1B ATP4A ATP12A IL17A LIG4 HPGDS CES2 TNFSF13B RNASE2 KCNMA1 TSLP SLC44A1 FOXP3 CD8A PXDNL PXDN DDX23 BACE1 ITLN2 GPSM1 C8A CES1 PRSS16 STAT6
CCL11 UNC50 DACH2 SOX3 GPT2 TLR4 RELT ACE2 TLR2 CTSL FIP1L1 NDUFA12 C22orf39 ARIH2 TBL1X CTSB
